JPX (JPX transcript, XIST activator)
Homo sapiens, LncTarD

Positively regulated targets (9):
- AKT1 (AKT serine/threonine kinase 1): Ovarian cancer, phosphorylation, cell proliferation(+);cell migration(+);cell invasion(+); PMID 30556851
- AXIN2 (axin 2): Osteosarcoma, transcriptional regulation, WNT/beta-catenin signaling pathway(+); PMID 34547170
- Cyclin D1: Osteosarcoma, transcriptional regulation, WNT/beta-catenin signaling pathway(+); PMID 34547170
- HIF1A (hypoxia inducible factor 1 subunit alpha): Intervertebral disc degeneration, ceRNA(miR-18a-5p), cell proliferation(+);apoptosis process(-);Hippo/YAP signaling pathway(-); PMID 34111667
- MTOR (mechanistic target of rapamycin kinase): Ovarian cancer, phosphorylation, cell proliferation(+);cell migration(+);cell invasion(+); PMID 30556851
- MYC (MYC proto-oncogene, bHLH transcription factor): Osteosarcoma, transcriptional regulation, WNT/beta-catenin signaling pathway(+); PMID 34547170
- PIK3CA (phosphatidylinositol-4,5-bisphosphate 3-kinase catalytic subunit alpha): Ovarian cancer, phosphorylation, cell proliferation(+);cell migration(+);cell invasion(+); PMID 30556851
- TWIST1 (twist family bHLH transcription factor 1): Lung cancer, ceRNA(miR-362-3p), cell proliferation(+);WNT/beta-catenin signaling pathway(+);tumor growth(+);tumorigenesis(+);cell metastasis(+); PMID 31941509
- XIST (X inactive specific transcript): Hepatocellular carcinoma, cell growth(-);tumorigenesis(-); PMID 30091314
